# SB-217780

Organism: Homo sapiens
Source: Probes & Drugs

Targets (9):
- AAK1 (AP2 associated kinase 1): inhibitor; biochemical pActivity 5.72
- ACAD8 (acyl-CoA dehydrogenase family member 8): inhibitor; biochemical pActivity 5.66
- ACVRL1 (activin A receptor like type 1): inhibitor; biochemical pActivity 5.79
- MAP3K6 (mitogen-activated protein kinase kinase kinase 6): inhibitor; biochemical pActivity 5.77
- MAPK11 (mitogen-activated protein kinase 11): biochemical pActivity 5.53
- MAPK12 (mitogen-activated protein kinase 12): biochemical pActivity 5.53
- MAPK13 (mitogen-activated protein kinase 13): biochemical pActivity 5.53
- MAPK14 (mitogen-activated protein kinase 14): biochemical pActivity 5.53
- STK4 (serine/threonine kinase 4): inhibitor; biochemical pActivity 5.81
